Organism: Danio rerio
Source: FishEnrichr library GO Molecular Function 2018
Set type: genes annotated to a Gene Ontology molecular function

Genes (34):
- polr2h (RNA polymerase II, I and III subunit H)
- polr2j (RNA polymerase II subunit J)
- polr2l (RNA polymerase II, I and III subunit L)
- polrmt (polymerase (RNA) mitochondrial (DNA directed))
- polr1a (RNA polymerase I subunit A)
- polr2k (RNA polymerase II, I and III subunit K)
- zgc:171971 (zgc:171971)
- primpol (primase and polymerase (DNA-directed))
- polr2a (RNA polymerase II subunit A)
- polr3e (polymerase (RNA) III (DNA directed) polypeptide E)
- polr3f (polymerase (RNA) III (DNA directed) polypeptide F)
- polr2d (RNA polymerase II subunit D)
- crcp (CGRP receptor component)
- polr3k (polymerase (RNA) III (DNA directed) polypeptide K)
- polr1f (RNA polymerase I subunit F)
- polr3b (polymerase (RNA) III (DNA directed) polypeptide B)
- polr1c (RNA polymerase I and III subunit C)
- polr2c (RNA polymerase II subunit C)
- polr1b (RNA polymerase I subunit B)
- polr3d (polymerase (RNA) III (DNA directed) polypeptide D)
- polr2i (RNA polymerase II subunit I)
- polr2b (RNA polymerase II subunit B)
- polr2ea (RNA polymerase II, I and III subunit E, a)
- polr1d (RNA polymerase I and III subunit D)
- polr3a (polymerase (RNA) III (DNA directed) polypeptide A)
- prim2 (DNA primase subunit 2)
- polr2eb (RNA polymerase II, I and III subunit E, b)
- polr1h (RNA polymerase I subunit H)
- polr2f (RNA polymerase II, I and III subunit F)
- polr3c (polymerase (RNA) III (DNA directed) polypeptide C)
- polr3h (polymerase (RNA) III (DNA directed) polypeptide H)
- prim1 (DNA primase subunit 1)
- polr1e (RNA polymerase I subunit E)
- polr2g (RNA polymerase II subunit G)

Gene set: DNA-directed 5'-3' RNA polymerase activity (GO:0003899)
